# ZNF138 (zinc finger protein 138)

Organism: Homo sapiens
Source: TFLink, small- and large-scale evidence

Targets (3):
CWC25, TTC1, NOL6
